inflammatory bowel disease
Homo sapiens, Enrichr library OMIM Disease

Set type: genes associated with a disease
Resource: http://www.omim.org/downloads

Genes (23):
IBD9, IBD8, IBD20, IL10RB, IBD5, IBD26, ABCB1, ATG16L1, IBD6, IBD21, IBD4, IRF5, IBD18, IRGM, IBD16, IBD22, IBD12, IBD2, IBD23, IBD24, IBD15, IBD3, IBD7
